# negative regulation of membrane invagination

Organism: Mus musculus
Source: Gene Ontology annotations
Aspect: biological process
Evidence codes: ISO sequence orthology

Any process that stops, prevents or reduces the frequency, rate or extent of membrane invagination.

Genes annotated directly (1):
- Syt11 (synaptotagmin XI): involved in, ISO

Further genes annotated to more specific terms (2):
- Cd300a (CD300A molecule)
- Siglece (sialic acid binding Ig-like lectin E)

Identifier: GO:1905154
Synonyms: down regulation of membrane invagination; down-regulation of membrane invagination; downregulation of membrane invagination
Parent terms: is a negative regulation of cellular component organization; is a regulation of membrane invagination
Regulates: negatively regulates membrane invagination
Child terms with annotated genes: negative regulation of phagocytosis, engulfment (2)
